Organism: Homo sapiens
Source: Harmonizome dataset GO Biological Process Annotations 2015
Set type: biological process

Genes (11):
ACE2 AGT ANK2 CAMK2D CAV1 GJA5 HRC PDE4D RYR2 SRI TRDN

Set: regulation of cardiac conduction
Link: http://amigo.geneontology.org/amigo/term/GO:1903779
